Set: PMC11099588__F1
Species: Homo sapiens
Database: Harmonizome dataset PFOCR Pathway Figure Associations 2024
Description: Biological functions of Amot family proteins and associated signal transduction pathways (Pathway Figure Optical Character Recognition, )
Study: PMC11099588
Link: https://pfocr.wikipathways.org/figures/PMC11099588__F1.html
Set type: pathway
Association: protein-pathway associations extracted from figures in published literature
Measurement: association by literature curation

Genes (13):
AMOT, AMOTL1, AMOTL2, ARHGAP17, CDH5, MST1, MTOR, NEDD4, PALS1, PATJ, PDLIM2, RICTOR, YAP1
